Phocaeicola vulgatus ATCC 8482: curated Gene Ontology annotations
Source: UniProt-GOA
Evidence codes: IDA direct assay

dipeptidyl-peptidase activity (molecular function, GO:0008239)
- dpp7 (Dipeptidyl-peptidase 7): enables, IDA PMID:23246913

lactonohydrolase activity (molecular function, GO:0046573)
- BVU_0220 (Amidohydrolase-related domain-containing protein): enables, IDA PMID:24963813

oxidoreductase activity, acting on the CH-OH group of donors, NAD or NADP as acceptor (molecular function, GO:0016616)
- BVU_0222 (Sorbitol dehydrogenase): enables, IDA PMID:24963813
- BVU_0219 (NADP-dependent oxidoreductase domain-containing protein): enables, IDA PMID:24963813

peptide catabolic process (biological process, GO:0043171)
- dpp7: involved in, IDA PMID:23246913
